Organism: Homo sapiens
Source: Enrichr library Rummagene signatures
Set type: gene sets mined from supplementary tables of open-access papers
Resource: https://rummagene.com/

Labelled down (16):
PFN2 KRAS SH3GL2 RAB11A TUBB2A CDK14 COX7A2L CAMK2B PIK3R3 PLCB1 ITPR1 GNB5 TSPAN13 VAPB SLC7A8 PSMC2

Gene set: PMC7674452-41598 2020 76891 MOESM1 ESM.xlsx-Enrichment Down-Reg genes-Unnamed 28
Study: PMC7674452
